L-proline biosynthetic process
Homo sapiens, Gene Ontology annotations

The chemical reactions and pathways resulting in the formation of L-proline, an L-enantiomer of a chiral, cyclic, nonessential alpha-amino acid found in peptide linkage in proteins.

Identifier: GO:0055129
Parent terms: is a L-proline metabolic process; is a glutamate family amino acid biosynthetic process
Aspect: biological process
Evidence codes: IBA biological aspect of ancestor; IDA direct assay; IEA electronic annotation; IMP mutant phenotype; TAS traceable author statement

Genes annotated directly (6):
- ALDH18A1 (aldehyde dehydrogenase 18 family member A1): involved in, IMP PMID:11092761; IMP PMID:26297558; TAS PMID:8761662; IEA
- NOXRED1 (NADP dependent oxidoreductase domain containing 1): involved in, IBA
- OAT (ornithine aminotransferase): involved in, IEA
- PYCR1 (pyrroline-5-carboxylate reductase 1): involved in, IDA PMID:16730026; TAS PMID:1730675; IDA PMID:23024808; IDA PMID:28258219; 2 more
- PYCR2 (pyrroline-5-carboxylate reductase 2): involved in, IDA PMID:23024808; IEA; IBA
- PYCR3 (pyrroline-5-carboxylate reductase 3): involved in, IDA PMID:23024808; IDA PMID:36414121; IEA; IBA
